cysteine-type carboxypeptidase activity
Schizosaccharomyces pombe, Gene Ontology annotations

Catalysis of the hydrolysis of a single C-terminal amino acid residue from a polypeptide chain by a mechanism in which the sulfhydryl group of a cysteine residue at the active center acts as a nucleophile.

Identifier: GO:0016807
Parent terms: is a carboxypeptidase activity; is a cysteine-type exopeptidase activity
Aspect: molecular function
Evidence codes: IBA biological aspect of ancestor

Genes annotated directly (1):
- miy1 (cysteine-type deubiquitinase Miy1): enables, IBA
